xanthinuria type I
Mus musculus, Alliance of Genome Resources disease annotations

A xanthinuria characterized by isolated deficiency of xanthine dehydrogenase that has material basis in homozygous or compound heterozygous mutation in the XDH gene on chromosome 2p23.

Identifier: DOID:0070452
Synonyms: HEREDITARY XANTHINURIA TYPE 1; XAN1
Parent terms: is a xanthinuria
Evidence codes: IEA electronic annotation

Associated genes (1):
- Xdh (xanthine dehydrogenase): implicated via orthology, IEA based on XDH (Hsa)
